# GOA (AT1G31140) (part 3 of 4)

Organism: Arabidopsis thaliana
Source: AGRIS AtRegNet

DAP-seq targets, PMID 27203113, continued:
AT4G09690, AT4G09700, AT4G09760, AT4G09780, AT4G09870, AT4G09875, AT4G09880, AT4G09890, AT4G09950, AT4G10030, AT4G10060, AT4G10070, AT4G10080, AT4G10110, AT4G10112, AT4G10130, AT4G10160, AT4G10170, AT4G10230, AT4G10290, AT4G10300, AT4G10320, AT4G10360, AT4G10390, AT4G10465,
AT4G10490, AT4G10507, AT4G10520, AT4G10530, AT4G10540, AT4G10613, AT4G10620, AT4G10630, AT4G10650, AT4G10700, AT4G10730, AT4G10780, AT4G10810, AT4G10910, AT4G10930, AT4G10970, AT4G11030, AT4G11120, AT4G11175, AT4G11190, AT4G11211, AT4G11300, AT4G11320, AT4G11340, AT4G11350,
AT4G11355, AT4G11390, AT4G11393, AT4G11400, AT4G11405, AT4G11410, AT4G11430, AT4G11500, AT4G11540, AT4G11610, AT4G11642, AT4G11750, AT4G11770, AT4G11790, AT4G11800, AT4G11810, AT4G11910, AT4G11945, AT4G12000, AT4G12005, AT4G12050, AT4G12090, AT4G12100, AT4G12130, AT4G12140,
AT4G12150, AT4G12280, AT4G12360, AT4G12405, AT4G12410, AT4G12423, AT4G12432, AT4G12450, AT4G12490, AT4G12580, AT4G12640, AT4G12690, AT4G12700, AT4G12710, AT4G12731, AT4G12750, AT4G12760, AT4G12820, AT4G12840, AT4G12870, AT4G12890, AT4G12900, AT4G12917, AT4G12930, AT4G12950,
AT4G13000, AT4G13030, AT4G13040, AT4G13100, AT4G13110, AT4G13180, AT4G13190, AT4G13215, AT4G13265, AT4G13266, AT4G13400, AT4G13450, AT4G13455, AT4G13470, AT4G13500, AT4G13505, AT4G13540, AT4G13550, AT4G13575, AT4G13580, AT4G13600, AT4G13611, AT4G13620, AT4G13650, AT4G13720,
AT4G13760, AT4G13780, AT4G13840, AT4G13970, AT4G14060, AT4G14145, AT4G14160, AT4G14190, AT4G14240, AT4G14301, AT4G14305, AT4G14350, AT4G14358, AT4G14368, AT4G14370, AT4G14460, AT4G14548, AT4G14610, AT4G14620, AT4G14622, AT4G14650, AT4G14720, AT4G14730, AT4G14740, AT4G14743,
AT4G14819, AT4G14900, AT4G14920, AT4G14980, AT4G15010, AT4G15053, AT4G15120, AT4G15150, AT4G15240, AT4G15260, AT4G15270, AT4G15390, AT4G15420, AT4G15430, AT4G15460, AT4G15545, AT4G15610, AT4G15620, AT4G15630, AT4G15670, AT4G15700, AT4G15720, AT4G15755, AT4G15840, AT4G15860,
AT4G15953, AT4G15955, AT4G15970, AT4G15980, AT4G16000, AT4G16030, AT4G16040, AT4G16050, AT4G16140, AT4G16146, AT4G16155, AT4G16220, AT4G16260, AT4G16330, AT4G16380, AT4G16444, AT4G16451, AT4G16490, AT4G16530, AT4G16540, AT4G16563, AT4G16650, AT4G16660, AT4G16670, AT4G16745,
AT4G16748, AT4G16750, AT4G16765, AT4G16770, AT4G16800, AT4G16830, AT4G16850, AT4G16920, AT4G16935, AT4G17000, AT4G17085, AT4G17100, AT4G17140, AT4G17240, AT4G17270, AT4G17360, AT4G17370, AT4G17420, AT4G17440, AT4G17505, AT4G17560, AT4G17565, AT4G17610, AT4G17616, AT4G17660,
AT4G17670, AT4G17713, AT4G17720, AT4G17740, AT4G17790, AT4G17830, AT4G17850, AT4G17860, AT4G17900, AT4G17930, AT4G17960, AT4G17990, AT4G18000, AT4G18030, AT4G18100, AT4G18180, AT4G18250, AT4G18260, AT4G18280, AT4G18282, AT4G18300, AT4G18320, AT4G18330, AT4G18335, AT4G18340,
AT4G18380, AT4G18395, AT4G18425, AT4G18570, AT4G18593, AT4G18596, AT4G18660, AT4G18670, AT4G18815, AT4G18820, AT4G18823, AT4G18850, AT4G18860, AT4G18920, AT4G18950, AT4G18970, AT4G18975, AT4G19006, AT4G19045, AT4G19095, AT4G19112, AT4G19130, AT4G19140, AT4G19150, AT4G19180,
AT4G19220, AT4G19239, AT4G19390, AT4G19410, AT4G19430, AT4G19450, AT4G19452, AT4G19500, AT4G19520, AT4G19530, AT4G19610, AT4G19730, AT4G19740, AT4G19760, AT4G19800, AT4G19820, AT4G19860, AT4G19880, AT4G19900, AT4G19950, AT4G19970, AT4G19980, AT4G20080, AT4G20095, AT4G20150,
AT4G20200, AT4G20220, AT4G20230, AT4G20290, AT4G20300, AT4G20320, AT4G20325, AT4G20330, AT4G20350, AT4G20430, AT4G20450, AT4G20460, AT4G20720, AT4G20730, AT4G20770, AT4G20790, AT4G20800, AT4G20810, AT4G20820, AT4G20830, AT4G20860, AT4G20880, AT4G20920, AT4G21110, AT4G21170,
AT4G21192, AT4G21213, AT4G21216, AT4G21240, AT4G21250, AT4G21420, AT4G21500, AT4G21630, AT4G21640, AT4G21705, AT4G21895, AT4G21902, AT4G21903, AT4G21920, AT4G21970, AT4G22090, AT4G22120, AT4G22190, AT4G22212, AT4G22280, AT4G22285, AT4G22290, AT4G22360, AT4G22370, AT4G22400,
AT4G22415, AT4G22440, AT4G22470, AT4G22530, AT4G22545, AT4G22560, AT4G22580, AT4G22592, AT4G22630, AT4G22660, AT4G22753, AT4G22754, AT4G22758, AT4G22760, AT4G22785, AT4G22790, AT4G22800, AT4G22810, AT4G22820, AT4G22860, AT4G22870, AT4G22960, AT4G23040, AT4G23080, AT4G23090,
AT4G23110, AT4G23120, AT4G23215, AT4G23271, AT4G23360, AT4G23420, AT4G23440, AT4G23470, AT4G23490, AT4G23500, AT4G23520, AT4G23530, AT4G23540, AT4G23610, AT4G23620, AT4G23720, AT4G23740, AT4G23840, AT4G23882, AT4G23885, AT4G23900, AT4G24015, AT4G24050, AT4G24130, AT4G24140,
AT4G24231, AT4G24330, AT4G24350, AT4G24480, AT4G24550, AT4G24600, AT4G24630, AT4G24652, AT4G24710, AT4G24730, AT4G24760, AT4G24790, AT4G24805, AT4G24840, AT4G24860, AT4G24910, AT4G24973, AT4G24977, AT4G25030, AT4G25040, AT4G25090, AT4G25160, AT4G25170, AT4G25290, AT4G25390,
AT4G25400, AT4G25433, AT4G25600, AT4G25610, AT4G25620, AT4G25707, AT4G25710, AT4G25719, AT4G25790, AT4G25830, AT4G25845, AT4G25870, AT4G26010, AT4G26055, AT4G26120, AT4G26180, AT4G26190, AT4G26255, AT4G26370, AT4G26380, AT4G26460, AT4G26540, AT4G26600, AT4G26620, AT4G26630,
AT4G26701, AT4G26710, AT4G26730, AT4G26770, AT4G26860, AT4G26880, AT4G26910, AT4G26980, AT4G26990, AT4G27020, AT4G27052, AT4G27130, AT4G27220, AT4G27240, AT4G27250, AT4G27270, AT4G27290, AT4G27300, AT4G27340, AT4G27380, AT4G27450, AT4G27510, AT4G27560, AT4G27652, AT4G27657,
AT4G27720, AT4G27810, AT4G27840, AT4G27850, AT4G27880, AT4G28025, AT4G28088, AT4G28230, AT4G28330, AT4G28360, AT4G28370, AT4G28380, AT4G28397, AT4G28460, AT4G28550, AT4G28564, AT4G28703, AT4G28706, AT4G28940, AT4G28960, AT4G29030, AT4G29090, AT4G29103, AT4G29240, AT4G29270,
AT4G29276, AT4G29360, AT4G29450, AT4G29480, AT4G29530, AT4G29590, AT4G29610, AT4G29640, AT4G29680, AT4G29710, AT4G29780, AT4G29790, AT4G29850, AT4G29890, AT4G29905, AT4G29930, AT4G29950, AT4G29990, AT4G30010, AT4G30020, AT4G30050, AT4G30060, AT4G30150, AT4G30170, AT4G30180,
AT4G30260, AT4G30350, AT4G30380, AT4G30390, AT4G30470, AT4G30500, AT4G30640, AT4G30770, AT4G30780, AT4G30800, AT4G30825, AT4G30830, AT4G30900, AT4G30910, AT4G30940, AT4G30970, AT4G30990, AT4G30993, AT4G31000, AT4G31030, AT4G31080, AT4G31115, AT4G31140, AT4G31230, AT4G31265,
AT4G31270, AT4G31310, AT4G31340, AT4G31350, AT4G31420, AT4G31430, AT4G31460, AT4G31530, AT4G31615, AT4G31650, AT4G31805, AT4G31860, AT4G31880, AT4G31890, AT4G31960, AT4G32020, AT4G32030, AT4G32050, AT4G32060, AT4G32120, AT4G32175, AT4G32240, AT4G32265, AT4G32270, AT4G32290,
AT4G32330, AT4G32340, AT4G32342, AT4G32375, AT4G32460, AT4G32480, AT4G32600, AT4G32620, AT4G32640, AT4G32670, AT4G32760, AT4G32765, AT4G32780, AT4G32790, AT4G32820, AT4G32860, AT4G32870, AT4G32900, AT4G32924, AT4G32970, AT4G33040, AT4G33060, AT4G33070, AT4G33080, AT4G33130,
AT4G33145, AT4G33230, AT4G33280, AT4G33320, AT4G33380, AT4G33390, AT4G33660, AT4G33666, AT4G33690, AT4G33700, AT4G33770, AT4G33780, AT4G33830, AT4G33840, AT4G33890, AT4G33910, AT4G33920, AT4G33945, AT4G34065, AT4G34090, AT4G34103, AT4G34170, AT4G34265, AT4G34280, AT4G34290,
AT4G34380, AT4G34400, AT4G34420, AT4G34450, AT4G34480, AT4G34500, AT4G34560, AT4G34588, AT4G34600, AT4G34660, AT4G34760, AT4G34770, AT4G34800, AT4G34920, AT4G34930, AT4G34975, AT4G35070, AT4G35080, AT4G35130, AT4G35360, AT4G35500, AT4G35510, AT4G35540, AT4G35589, AT4G35655,
AT4G35690, AT4G35710, AT4G35730, AT4G35733, AT4G35750, AT4G35837, AT4G35840, AT4G35850, AT4G35980, AT4G36010, AT4G36032, AT4G36080, AT4G36120, AT4G36150, AT4G36170, AT4G36195, AT4G36210, AT4G36230, AT4G36370, AT4G36390, AT4G36420, AT4G36460, AT4G36470, AT4G36520, AT4G36530,
AT4G36560, AT4G36590, AT4G36680, AT4G36700, AT4G36750, AT4G36820, AT4G36840, AT4G36850, AT4G36860, AT4G36925, AT4G36945, AT4G36970, AT4G36980, AT4G36988, AT4G37022, AT4G37080, AT4G37100, AT4G37170, AT4G37180, AT4G37190, AT4G37210, AT4G37240, AT4G37250, AT4G37280, AT4G37380,
AT4G37409, AT4G37440, AT4G37510, AT4G37520, AT4G37530, AT4G37553, AT4G37570, AT4G37620, AT4G37705, AT4G37710, AT4G37850, AT4G37860, AT4G37880, AT4G37900, AT4G37950, AT4G38010, AT4G38050, AT4G38070, AT4G38340, AT4G38350, AT4G38370, AT4G38480, AT4G38640, AT4G38660, AT4G38670,
AT4G38710, AT4G38760, AT4G38780, AT4G38810, AT4G38825, AT4G38860, AT4G38870, AT4G38890, AT4G38950, AT4G38980, AT4G39040, AT4G39110, AT4G39140, AT4G39150, AT4G39195, AT4G39200, AT4G39380, AT4G39420, AT4G39530, AT4G39570, AT4G39675, AT4G39690, AT4G39700, AT4G39780, AT4G39838,
AT4G39860, AT4G39930, AT4G39955, AT4G40011, AT4G40030, AT4G40045, AT4G40050, AT4G40080, AT5G01030, AT5G01090, AT5G01175, AT5G01200, AT5G01210, AT5G01225, AT5G01230, AT5G01250, AT5G01380, AT5G01390, AT5G01480, AT5G01542, AT5G01595, AT5G01660, AT5G01700, AT5G01750, AT5G01790,
AT5G01849, AT5G01860, AT5G01880, AT5G01890, AT5G01990, AT5G02025, AT5G02070, AT5G02080, AT5G02090, AT5G02230, AT5G02240, AT5G02370, AT5G02420, AT5G02430, AT5G02440, AT5G02450, AT5G02460, AT5G02505, AT5G02530, AT5G02540, AT5G02610, AT5G02730, AT5G02760, AT5G02930, AT5G02960,
AT5G02990, AT5G03030, AT5G03120, AT5G03140, AT5G03180, AT5G03220, AT5G03330, AT5G03350, AT5G03370, AT5G03380, AT5G03390, AT5G03430, AT5G03435, AT5G03590, AT5G03600, AT5G03610, AT5G03640, AT5G03660, AT5G03700, AT5G03830, AT5G03837, AT5G03858, AT5G03870, AT5G03880, AT5G03890,
AT5G03900, AT5G03970, AT5G03990, AT5G04160, AT5G04210, AT5G04235, AT5G04250, AT5G04270, AT5G04380, AT5G04386, AT5G04390, AT5G04420, AT5G04460, AT5G04500, AT5G04520, AT5G04610, AT5G04730, AT5G04760, AT5G04780, AT5G04800, AT5G04910, AT5G05090, AT5G05100, AT5G05130, AT5G05140,
AT5G05180, AT5G05230, AT5G05250, AT5G05310, AT5G05320, AT5G05400, AT5G05480, AT5G05570, AT5G05657, AT5G05720, AT5G05790, AT5G05820, AT5G05900, AT5G06040, AT5G06060, AT5G06120, AT5G06125, AT5G06130, AT5G06210, AT5G06220, AT5G06260, AT5G06270, AT5G06278, AT5G06370, AT5G06420,
AT5G06440, AT5G06520, AT5G06560, AT5G06570, AT5G06590, AT5G06670, AT5G06685, AT5G06700, AT5G06750, AT5G06800, AT5G06830, AT5G06970, AT5G06980, AT5G07040, AT5G07090, AT5G07160, AT5G07215, AT5G07225, AT5G07310, AT5G07315, AT5G07322, AT5G07380, AT5G07400, AT5G07490, AT5G07571,
AT5G07590, AT5G07675, AT5G07685, AT5G07710, AT5G07740, AT5G07770, AT5G07790, AT5G07800, AT5G07860, AT5G07870, AT5G07910, AT5G07940, AT5G07950, AT5G07980, AT5G08010, AT5G08075, AT5G08139, AT5G08230, AT5G08250, AT5G08305, AT5G08360, AT5G08390, AT5G08430, AT5G08440, AT5G08450,
AT5G08480, AT5G08500, AT5G08505, AT5G08565, AT5G08600, AT5G08670, AT5G08680, AT5G08695, AT5G08720, AT5G08770, AT5G09340, AT5G09345, AT5G09370, AT5G09430, AT5G09460, AT5G09461, AT5G09462, AT5G09463, AT5G09630, AT5G09755, AT5G09795, AT5G09820, AT5G09830, AT5G09850, AT5G09880,
AT5G09890, AT5G09976, AT5G10020, AT5G10040, AT5G10060, AT5G10080, AT5G10110, AT5G10130, AT5G10150, AT5G10160, AT5G10190, AT5G10200, AT5G10290, AT5G10310, AT5G10350, AT5G10460, AT5G10580, AT5G10620, AT5G10630, AT5G10650, AT5G10730, AT5G10740, AT5G10750, AT5G10760, AT5G10890,
AT5G10920, AT5G10946, AT5G10970, AT5G10990, AT5G11000, AT5G11010, AT5G11070, AT5G11080, AT5G11090, AT5G11130, AT5G11140, AT5G11220, AT5G11230, AT5G11280, AT5G11325, AT5G11350, AT5G11370, AT5G11400, AT5G11410, AT5G11420, AT5G11430, AT5G11470, AT5G11500, AT5G11560, AT5G11580,
AT5G11610, AT5G11640, AT5G11650, AT5G11680, AT5G11700, AT5G11710, AT5G11830, AT5G11840, AT5G11850, AT5G11900, AT5G11910, AT5G11930, AT5G12010, AT5G12043, AT5G12060, AT5G12070, AT5G12110, AT5G12240, AT5G12270, AT5G12323, AT5G12450, AT5G12460, AT5G12910, AT5G12930, AT5G12940,
AT5G12970, AT5G13070, AT5G13090, AT5G13100, AT5G13130, AT5G13140, AT5G13181, AT5G13230, AT5G13240, AT5G13260, AT5G13340, AT5G13360, AT5G13400, AT5G13470, AT5G13475, AT5G13485, AT5G13590, AT5G13620, AT5G13655, AT5G13845, AT5G13940, AT5G13970, AT5G13980, AT5G14011, AT5G14120,
AT5G14130, AT5G14140, AT5G14210, AT5G14230, AT5G14280, AT5G14330, AT5G14390, AT5G14430, AT5G14440, AT5G14460, AT5G14480, AT5G14580, AT5G14590, AT5G14650, AT5G14700, AT5G14720, AT5G14880, AT5G14890, AT5G14920, AT5G14940, AT5G14970, AT5G14995, AT5G15040, AT5G15050, AT5G15070,
AT5G15080, AT5G15110, AT5G15120, AT5G15190, AT5G15270, AT5G15280, AT5G15300, AT5G15340, AT5G15360, AT5G15390, AT5G15400, AT5G15420, AT5G15500, AT5G15510, AT5G15550, AT5G15570, AT5G15660, AT5G15680, AT5G15700, AT5G15740, AT5G15802, AT5G15810, AT5G15853, AT5G15870, AT5G15940,
AT5G15950, AT5G15980, AT5G15990, AT5G16010, AT5G16030, AT5G16110, AT5G16160, AT5G16230, AT5G16240, AT5G16280, AT5G16300, AT5G16336, AT5G16350, AT5G16380, AT5G16453, AT5G16550, AT5G16567, AT5G16640, AT5G16650, AT5G16730, AT5G16740, AT5G16800, AT5G16940, AT5G16990, AT5G17000,
AT5G17010, AT5G17040, AT5G17073, AT5G17100, AT5G17140, AT5G17160, AT5G17233, AT5G17280, AT5G17340, AT5G17440, AT5G17540, AT5G17610, AT5G17680, AT5G17700, AT5G17720, AT5G17730, AT5G17760, AT5G17847, AT5G17850, AT5G17980, AT5G18005, AT5G18015, AT5G18040, AT5G18085, AT5G18090,
AT5G18130, AT5G18160, AT5G18180, AT5G18220, AT5G18230, AT5G18245, AT5G18310, AT5G18320, AT5G18362, AT5G18407, AT5G18420, AT5G18470, AT5G18490, AT5G18510, AT5G18550, AT5G18590, AT5G18600, AT5G18610, AT5G18630, AT5G18650, AT5G18730, AT5G18740, AT5G18755, AT5G18790, AT5G18840,
AT5G18850, AT5G18920, AT5G18980, AT5G19060, AT5G19090, AT5G19170, AT5G19175, AT5G19221, AT5G19250, AT5G19270, AT5G19315, AT5G19350, AT5G19420, AT5G19440, AT5G19473, AT5G19500, AT5G19510, AT5G19570, AT5G19630, AT5G19640, AT5G19710, AT5G19800, AT5G19830, AT5G19840, AT5G19900,
AT5G19920, AT5G19970, AT5G20030, AT5G20050, AT5G20060, AT5G20080, AT5G20090, AT5G20100, AT5G20181, AT5G20220, AT5G20225, AT5G20370, AT5G20430, AT5G20447, AT5G20580, AT5G20660, AT5G20760, AT5G20780, AT5G20860, AT5G20885, AT5G20890, AT5G21005, AT5G21030, AT5G21070, AT5G21090,
AT5G21105, AT5G21125, AT5G21280, AT5G21940, AT5G21950, AT5G21960, AT5G22020, AT5G22040, AT5G22080, AT5G22090, AT5G22160, AT5G22200, AT5G22210, AT5G22270, AT5G22280, AT5G22310, AT5G22340, AT5G22355, AT5G22400, AT5G22430, AT5G22440, AT5G22450, AT5G22460, AT5G22470, AT5G22480,
AT5G22490, AT5G22520, AT5G22580, AT5G22610, AT5G22620, AT5G22700, AT5G22730, AT5G22791, AT5G22794, AT5G22850, AT5G22860, AT5G22890, AT5G22930, AT5G22970, AT5G22990, AT5G23027, AT5G23110, AT5G23160, AT5G23180, AT5G23280, AT5G23340, AT5G23350, AT5G23380, AT5G23390, AT5G23400,
AT5G23510, AT5G23535, AT5G23540, AT5G23575, AT5G23610, AT5G23665, AT5G23710, AT5G23750, AT5G23760, AT5G23820, AT5G23830, AT5G23890, AT5G23900, AT5G23920, AT5G23955, AT5G24000, AT5G24040, AT5G24060, AT5G24080, AT5G24100, AT5G24155, AT5G24170, AT5G24180, AT5G24200, AT5G24206,
AT5G24210, AT5G24240, AT5G24313, AT5G24318, AT5G24320, AT5G24340, AT5G24350, AT5G24355, AT5G24430, AT5G24557, AT5G24570, AT5G24600, AT5G24710, AT5G24740, AT5G24750, AT5G24775, AT5G24790, AT5G24810, AT5G24830, AT5G24840, AT5G24890, AT5G24940, AT5G24970, AT5G25040, AT5G25050,
AT5G25100, AT5G25102, AT5G25170, AT5G25210, AT5G25265, AT5G25270, AT5G25280, AT5G25290, AT5G25300, AT5G25340, AT5G25360, AT5G25400, AT5G25410, AT5G25420, AT5G25422, AT5G25425, AT5G25440, AT5G25451, AT5G25470, AT5G25520, AT5G25580, AT5G25625, AT5G25754, AT5G25800, AT5G25820,
AT5G25840, AT5G25920, AT5G25940, AT5G25955, AT5G26020, AT5G26060, AT5G26100, AT5G26110, AT5G26114, AT5G26130, AT5G26146, AT5G26150, AT5G26160, AT5G26220, AT5G26233, AT5G26250, AT5G26260, AT5G26262, AT5G26280, AT5G26290, AT5G26300, AT5G26330, AT5G26582, AT5G26590, AT5G26600,
AT5G26617, AT5G26630, AT5G26670, AT5G26690, AT5G26692, AT5G26700, AT5G26717, AT5G26740, AT5G26770, AT5G26790, AT5G26810, AT5G26848, AT5G26912, AT5G27035, AT5G27300, AT5G27340, AT5G27390, AT5G27395, AT5G27400, AT5G27430, AT5G27440, AT5G27480, AT5G27650, AT5G27690, AT5G27800,
AT5G27810, AT5G27830, AT5G27860, AT5G27870, AT5G27900, AT5G27902, AT5G27930, AT5G27950, AT5G28053, AT5G28056, AT5G28143, AT5G28160, AT5G28190, AT5G28200, AT5G28230, AT5G28237, AT5G28240, AT5G28250, AT5G28262, AT5G28266, AT5G28300, AT5G28405, AT5G28410, AT5G28463, AT5G28468,
AT5G28469, AT5G28470, AT5G28491, AT5G28495, AT5G28497, AT5G28515, AT5G28523, AT5G28526, AT5G28545, AT5G28605, AT5G28620, AT5G28625, AT5G28627, AT5G28641, AT5G28642, AT5G28643, AT5G28671, AT5G28690, AT5G28760, AT5G28765, AT5G28776, AT5G28830, AT5G28845, AT5G28850, AT5G28860,
AT5G28870, AT5G28880, AT5G28886, AT5G28894, AT5G28897, AT5G28900, AT5G28910, AT5G28916, AT5G28919, AT5G28920, AT5G28935, AT5G28937, AT5G28996, AT5G29015, AT5G29029, AT5G29031, AT5G29033, AT5G29210, AT5G29550, AT5G29560, AT5G29591, AT5G29613, AT5G29805, AT5G29807, AT5G29890,
AT5G30060, AT5G30269, AT5G30520, AT5G30584, AT5G30870, AT5G31355, AT5G31685, AT5G31719, AT5G31804, AT5G31807, AT5G31821, AT5G31923, AT5G32037, AT5G32072, AT5G32400, AT5G32440, AT5G32450, AT5G32460, AT5G32470, AT5G32520, AT5G32590, AT5G32619, AT5G32630, AT5G32690, AT5G32975,
AT5G33070, AT5G33232, AT5G33250, AT5G33253, AT5G33303, AT5G33310, AT5G33350, AT5G33387, AT5G33393, AT5G33402, AT5G33410, AT5G33428, AT5G33439, AT5G34770, AT5G34780, AT5G34832, AT5G34840, AT5G34849, AT5G34851, AT5G34852, AT5G34854, AT5G34857, AT5G34863, AT5G34864, AT5G34866,
AT5G34867, AT5G34868, AT5G34871, AT5G35073, AT5G35076, AT5G35090, AT5G35120, AT5G35170, AT5G35180, AT5G35200, AT5G35240, AT5G35332, AT5G35341, AT5G35348, AT5G35370, AT5G35375, AT5G35405, AT5G35413, AT5G35430, AT5G35450, AT5G35460, AT5G35475, AT5G35495, AT5G35570, AT5G35580,
AT5G35601, AT5G35602, AT5G35603, AT5G35604, AT5G35605, AT5G35606, AT5G35610, AT5G35615, AT5G35631, AT5G35680, AT5G35688, AT5G35690, AT5G35695, AT5G35698, AT5G35735, AT5G35736, AT5G35753, AT5G35760, AT5G35775, AT5G35796, AT5G35798, AT5G35802, AT5G35805, AT5G35810, AT5G35870,
AT5G35880, AT5G35910, AT5G35930, AT5G35995, AT5G36015, AT5G36080, AT5G36090, AT5G36100, AT5G36125, AT5G36210, AT5G36223, AT5G36226, AT5G36240, AT5G36290, AT5G36293, AT5G36296, AT5G36900, AT5G36903, AT5G36930, AT5G36935, AT5G36960, AT5G37080, AT5G37130, AT5G37140, AT5G37145,
AT5G37150, AT5G37160, AT5G37170, AT5G37240, AT5G37250, AT5G37360, AT5G37445, AT5G37473, AT5G37474, AT5G37475, AT5G37478, AT5G37480, AT5G37540, AT5G37610, AT5G37710, AT5G37740, AT5G37760, AT5G37790, AT5G37860, AT5G37870, AT5G37880, AT5G37900, AT5G37930, AT5G37940, AT5G37980,
AT5G37990, AT5G38000, AT5G38005, AT5G38020, AT5G38030, AT5G38035, AT5G38060, AT5G38070, AT5G38090, AT5G38096, AT5G38100, AT5G38180, AT5G38197, AT5G38210, AT5G38220, AT5G38240, AT5G38250, AT5G38300, AT5G38340, AT5G38344, AT5G38350, AT5G38370, AT5G38386, AT5G38393, AT5G38440,
AT5G38460, AT5G38540, AT5G38550, AT5G38600, AT5G38610, AT5G38710, AT5G38720, AT5G38820, AT5G38840, AT5G38870, AT5G38895, AT5G38950, AT5G38960, AT5G38975, AT5G38980, AT5G39095, AT5G39240, AT5G39250, AT5G39450, AT5G39471, AT5G39540, AT5G39590, AT5G39640, AT5G39670, AT5G39730,
AT5G39785, AT5G39840, AT5G39850, AT5G39880, AT5G39890, AT5G39970, AT5G39995, AT5G40020, AT5G40040, AT5G40050, AT5G40080, AT5G40130, AT5G40190, AT5G40270, AT5G40290, AT5G40310, AT5G40340, AT5G40382, AT5G40450, AT5G40460, AT5G40490, AT5G40540, AT5G40595, AT5G40605, AT5G40630,
AT5G40640, AT5G40670, AT5G40690, AT5G40710, AT5G40720, AT5G40800, AT5G40860, AT5G40880, AT5G40900, AT5G40920, AT5G40945, AT5G41020, AT5G41050, AT5G41071, AT5G41110, AT5G41130, AT5G41140, AT5G41170, AT5G41180, AT5G41300, AT5G41310, AT5G41320, AT5G41380, AT5G41390, AT5G41420,
AT5G41430, AT5G41540, AT5G41605, AT5G41620, AT5G41640, AT5G41650, AT5G41660, AT5G41710, AT5G41755, AT5G41800, AT5G41900, AT5G41908, AT5G42010, AT5G42060, AT5G42110, AT5G42140, AT5G42150, AT5G42190, AT5G42203, AT5G42210, AT5G42220, AT5G42232, AT5G42250, AT5G42280, AT5G42320,
AT5G42410, AT5G42490, AT5G42530, AT5G42560, AT5G42610, AT5G42620, AT5G42640, AT5G42645, AT5G42660, AT5G42670, AT5G42690, AT5G42740, AT5G42760, AT5G42765, AT5G42830, AT5G42840, AT5G42860, AT5G42940, AT5G42950, AT5G42965, AT5G43000, AT5G43120, AT5G43175, AT5G43180, AT5G43210,
AT5G43230, AT5G43260, AT5G43310, AT5G43401, AT5G43410, AT5G43415, AT5G43440, AT5G43460, AT5G43520, AT5G43535, AT5G43620, AT5G43660, AT5G43680, AT5G43695, AT5G43710, AT5G43740, AT5G43822, AT5G43830, AT5G43870, AT5G43930, AT5G44010, AT5G44040, AT5G44050, AT5G44150, AT5G44220,
AT5G44250, AT5G44255, AT5G44260, AT5G44290, AT5G44330, AT5G44345, AT5G44360, AT5G44380, AT5G44440, AT5G44470, AT5G44500, AT5G44530, AT5G44540, AT5G44550, AT5G44565, AT5G44572, AT5G44578, AT5G44585, AT5G44590, AT5G44600, AT5G44680, AT5G44690, AT5G44720, AT5G44760, AT5G44770,
AT5G44860, AT5G44910, AT5G44920, AT5G44940, AT5G44950, AT5G45030, AT5G45210, AT5G45230, AT5G45275, AT5G45280, AT5G45350, AT5G45410, AT5G45428, AT5G45460, AT5G45475, AT5G45500, AT5G45520, AT5G45530, AT5G45580, AT5G45590, AT5G45605, AT5G45630, AT5G45720, AT5G45740, AT5G45780,
AT5G45790, AT5G45840, AT5G45850, AT5G45905, AT5G45910, AT5G45920, AT5G45960, AT5G45990, AT5G46030, AT5G46040, AT5G46070, AT5G46140, AT5G46150, AT5G46160, AT5G46170, AT5G46190, AT5G46200, AT5G46220, AT5G46270, AT5G46295, AT5G46380, AT5G46417, AT5G46420, AT5G46460, AT5G46560,
AT5G46595, AT5G46600, AT5G46630, AT5G46640, AT5G46645, AT5G46650, AT5G46670, AT5G46680, AT5G46710, AT5G46720, AT5G46730, AT5G46820, AT5G46840, AT5G46877, AT5G46890, AT5G46900, AT5G46910, AT5G46960, AT5G47000, AT5G47020, AT5G47050, AT5G47130, AT5G47160, AT5G47170, AT5G47180,
AT5G47225, AT5G47229, AT5G47260, AT5G47330, AT5G47390, AT5G47435, AT5G47440, AT5G47460, AT5G47490, AT5G47550, AT5G47620, AT5G47660, AT5G47710, AT5G47730, AT5G47815, AT5G47920, AT5G47930, AT5G47950, AT5G47970, AT5G48110, AT5G48130, AT5G48175, AT5G48200, AT5G48220, AT5G48340,
AT5G48350, AT5G48370, AT5G48385, AT5G48430, AT5G48440, AT5G48460, AT5G48465, AT5G48470, AT5G48490, AT5G48510, AT5G48515, AT5G48560, AT5G48640, AT5G48655, AT5G48700, AT5G48730, AT5G48740, AT5G48760, AT5G48830, AT5G48960, AT5G48970, AT5G49040, AT5G49060, AT5G49090, AT5G49100,
AT5G49110, AT5G49120, AT5G49138, AT5G49140, AT5G49170, AT5G49180, AT5G49220, AT5G49260, AT5G49334, AT5G49350, AT5G49430, AT5G49465, AT5G49500, AT5G49525, AT5G49530, AT5G49560, AT5G49580, AT5G49600, AT5G49640, AT5G49665, AT5G49680, AT5G49690, AT5G49710, AT5G49750, AT5G49760,
AT5G49780, AT5G49790, AT5G49850, AT5G49860, AT5G49870, AT5G49900, AT5G49950, AT5G49960, AT5G49990, AT5G50010, AT5G50011, AT5G50012, AT5G50020, AT5G50030, AT5G50050, AT5G50110, AT5G50111, AT5G50115, AT5G50120, AT5G50136, AT5G50140, AT5G50150, AT5G50170, AT5G50175, AT5G50180,
AT5G50220, AT5G50290, AT5G50310, AT5G50410, AT5G50450, AT5G50500, AT5G50740, AT5G50780, AT5G50801, AT5G50805, AT5G50830, AT5G50840, AT5G50860, AT5G50915, AT5G50970, AT5G50995, AT5G51080, AT5G51110, AT5G51130, AT5G51180, AT5G51190, AT5G51280, AT5G51320, AT5G51360, AT5G51380,
AT5G51410, AT5G51420, AT5G51440, AT5G51470, AT5G51510, AT5G51540, AT5G51560, AT5G51570, AT5G51580, AT5G51620, AT5G51670, AT5G51680, AT5G51770, AT5G51780, AT5G51812, AT5G51830, AT5G51890, AT5G51960, AT5G51970, AT5G51980, AT5G52020, AT5G52050, AT5G52055, AT5G52070, AT5G52130,
AT5G52145, AT5G52150, AT5G52160, AT5G52190, AT5G52415, AT5G52450, AT5G52530, AT5G52540, AT5G52550, AT5G52552, AT5G52580, AT5G52660, AT5G52700, AT5G52720, AT5G52740, AT5G52760, AT5G52780, AT5G52815, AT5G52880, AT5G52882, AT5G52890, AT5G52975, AT5G52990, AT5G53020, AT5G53030,
AT5G53045, AT5G53135, AT5G53140, AT5G53150, AT5G53220, AT5G53240, AT5G53360, AT5G53380, AT5G53410, AT5G53420, AT5G53440, AT5G53451, AT5G53486, AT5G53490, AT5G53592, AT5G53610, AT5G53680, AT5G53750, AT5G53770, AT5G53775, AT5G53780, AT5G53815, AT5G53820, AT5G53830, AT5G53850,
AT5G53910, AT5G53940, AT5G54000, AT5G54020, AT5G54064, AT5G54095, AT5G54130, AT5G54145, AT5G54240, AT5G54320, AT5G54400, AT5G54520, AT5G54540, AT5G54569, AT5G54585, AT5G54630, AT5G54660, AT5G54710, AT5G54720, AT5G54790, AT5G54820, AT5G54850, AT5G54870, AT5G54890, AT5G54910,
AT5G54920, AT5G55010, AT5G55050, AT5G55056, AT5G55100, AT5G55180, AT5G55290, AT5G55340, AT5G55400, AT5G55420, AT5G55460, AT5G55508, AT5G55620, AT5G55670, AT5G55800, AT5G55855, AT5G55860, AT5G55893, AT5G55896, AT5G55900, AT5G55960, AT5G55970, AT5G56040, AT5G56100, AT5G56120,
AT5G56190, AT5G56240, AT5G56260, AT5G56350, AT5G56367, AT5G56368, AT5G56369, AT5G56370, AT5G56440, AT5G56460, AT5G56480, AT5G56610, AT5G56690, AT5G56730, AT5G56840, AT5G56850, AT5G56865, AT5G56900, AT5G56920, AT5G56960, AT5G56980, AT5G57035, AT5G57060, AT5G57100, AT5G57120,
AT5G57126, AT5G57130, AT5G57170, AT5G57200, AT5G57210, AT5G57230, AT5G57250, AT5G57290, AT5G57330, AT5G57345, AT5G57370, AT5G57391, AT5G57400, AT5G57480, AT5G57500, AT5G57510, AT5G57567, AT5G57570, AT5G57580, AT5G57610, AT5G57625, AT5G57640, AT5G57710, AT5G57720, AT5G57760,
AT5G57785, AT5G57790, AT5G57815, AT5G57885, AT5G57960, AT5G57970, AT5G58100, AT5G58120, AT5G58150, AT5G58160, AT5G58200, AT5G58370, AT5G58400, AT5G58410, AT5G58412, AT5G58510, AT5G58520, AT5G58530, AT5G58540, AT5G58610, AT5G58660, AT5G58680, AT5G58800, AT5G58900, AT5G58990,
AT5G59000, AT5G59080, AT5G59130, AT5G59140, AT5G59260, AT5G59350, AT5G59490, AT5G59610, AT5G59650, AT5G59660, AT5G59740, AT5G59760, AT5G59790, AT5G59830, AT5G59845, AT5G59960, AT5G59970, AT5G60000, AT5G60050, AT5G60080, AT5G60090, AT5G60130, AT5G60142, AT5G60285, AT5G60310,
AT5G60330, AT5G60460, AT5G60570, AT5G60580, AT5G60610, AT5G60680, AT5G60710, AT5G60760, AT5G60820, AT5G60840, AT5G60940, AT5G60966, AT5G61050, AT5G61090, AT5G61120, AT5G61140, AT5G61190, AT5G61290, AT5G61300, AT5G61390, AT5G61400, AT5G61412, AT5G61450, AT5G61530, AT5G61540,
AT5G61570, AT5G61590, AT5G61660, AT5G61680, AT5G61710, AT5G61720, AT5G61835, AT5G61865, AT5G61970, AT5G61990, AT5G61997, AT5G62030, AT5G62080, AT5G62110, AT5G62150, AT5G62330, AT5G62350, AT5G62370, AT5G62420, AT5G62440, AT5G62460, AT5G62560, AT5G62580, AT5G62623, AT5G62720,
AT5G62730, AT5G62770, AT5G62780, AT5G62800, AT5G62865, AT5G62960, AT5G62970, AT5G63087, AT5G63120, AT5G63130, AT5G63150, AT5G63350, AT5G63500, AT5G63550, AT5G63620, AT5G63630, AT5G63640, AT5G63700, AT5G63740, AT5G63960, AT5G64030, AT5G64100, AT5G64110, AT5G64120, AT5G64130,
AT5G64220, AT5G64230, AT5G64250, AT5G64341, AT5G64342, AT5G64343, AT5G64395, AT5G64400, AT5G64430, AT5G64500, AT5G64550, AT5G64552, AT5G64640, AT5G64670, AT5G64685, AT5G64690, AT5G64710, AT5G64730, AT5G64790, AT5G64850, AT5G64950, AT5G65030, AT5G65130, AT5G65166, AT5G65170,
AT5G65180, AT5G65220, AT5G65260, AT5G65380, AT5G65440, AT5G65445, AT5G65495, AT5G65500, AT5G65520, AT5G65530, AT5G65615, AT5G65650, AT5G65687, AT5G65760, AT5G65910, AT5G65960, AT5G66180, AT5G66260, AT5G66310, AT5G66370, AT5G66440, AT5G66550, AT5G66560, AT5G66650, AT5G66720,
AT5G66770, AT5G66815, AT5G66817, AT5G66830, AT5G66840, AT5G66860, AT5G66930, AT5G66940, AT5G66950, AT5G66960, AT5G67150, AT5G67200, AT5G67290, AT5G67340, AT5G67350, AT5G67430, AT5G67490, AT5G67550, AT5G67610, AT5G67630, ATA27, ATAB2, ATB' GAMMA, ATBCAT-5, ATBET12,
ATBFRUCT1, ATC, ATCAD4, AtCaN2, ATCHR12, ATCHX1, ATCHX13, ATCHX7, ATCOAE, ATCS, ATCSA-1, ATCSLA09, ATCSLA15, ATCSLB05, ATCTH, ATDUF1, ATE1, ATE2, ATERDJ2A, ATERDJ3B, ATFP8, ATG18C, ATG18G, ATG18H, ATG2,
ATG3, ATG6, ATG8B, ATGA2OX1, ATGP4, ATH1, ATH13, AtHB23, ATHM2, ATHM3, ATI2, AtIPCS1, AtIPCS2, ATJ1, ATK1, ATK3, ATK4, ATK5, ATKDSA2, ATL15, ATL2, ATL3, ATL4, ATL4H, ATL6,
ATL8, ATM, ATM1, ATMAK3, ATMAP4K ALPHA1, ATMAP65-6, ATMDAR2, ATMIN7, ATML1, ATMND1, ATMPK13, ATMPK8, AtMT4b, AtMYB103, ATN, ATNTH1, AtNug2, ATP-PRT2, ATPC2, ATPI4K ALPHA, ATPMEPCRB, ATPMEPCRC, ATPP2-B3, ATPXG2, ATR
